Fetal Growth Retardation
Homo sapiens, Comparative Toxicogenomics Database

Identifier: MESH:D005317

Marker or mechanism genes (20):
- THRB (thyroid hormone receptor beta): PMID 29753845
- COMT (catechol-O-methyltransferase): PMID 23667712
- SAMD9 (sterile alpha motif domain containing 9): PMID 27182967
- ORC1 (origin recognition complex subunit 1): PMID 21358633
- SOD1 (superoxide dismutase 1): PMID 21893188
- LINC00908 (long independently transcribed non-coding RNA 908): PMID 25982381
- DES (desmin): PMID 28157488
- AGT (angiotensinogen): PMID 17537837
- MMP2 (matrix metallopeptidase 2): PMID 28157488
- IGF2 (insulin like growth factor 2): PMID 12087403, 16040806
- IGF1R (insulin like growth factor 1 receptor): PMID 14657428
- THRA (thyroid hormone receptor alpha): PMID 29753845
- RBP1 (retinol binding protein 1): PMID 28157488
- DLK1 (delta like non-canonical Notch ligand 1): PMID 27776119
- NOS3 (nitric oxide synthase 3): PMID 22421449, 23667712
- CTH (cystathionine gamma-lyase): PMID 28157488
- ACTA2 (actin alpha 2, smooth muscle): PMID 28157488
- ESRRG (estrogen related receptor gamma): PMID 35220427
- GLUD1 (glutamate dehydrogenase 1): PMID 19500843
- REN (renin): PMID 17537837
